GO term: histone H3K4 deacetylase activity, hydrolytic mechanism
Species: Candidozyma auris
Database: Gene Ontology annotations
Description: Catalysis of the reaction: histone H3 N6-acetyl-L-lysine (position 4) + H2O = histone H3 L-lysine (position 4) + acetate. This reaction represents the removal of an acetyl group from lysine at position 4 of the histone H3 protein.
Identifier: GO:1990162
Synonyms: histone H3-K4 deacetylase activity
Parent terms: is a histone H3K deacetylase activity; is a histone deacetylase activity, hydrolytic mechanism
Aspect: molecular function
Evidence codes: IEA electronic annotation

Genes annotated directly (1):
- B9J08_002917: enables, IEA
